ISL2 (ISL LIM homeobox 2)
Homo sapiens, ChEA3, ARCHS4 co-expression library

Content: the 300 genes whose expression follows the factor's most closely across public RNA-seq samples

Co-expressed genes (300):
RANBP1, TRIB3, HOXD13, MRPS12, PRELID1, SNRPB, HMGN1P12, C1QBP, HOXA11, ZMYND19, SRM, ZNF598, CDKN2A, COCH, RPS2, ALYREF, IMPDH1, MAZ, PHB2, CDT1, HOXC4, MRPL4, AURKAIP1, ATAD3A, HES4,
SLC25A1, NME2, LRRC61, FTLP12, YIF1A, ADRM1, EIF4EBP1, AMBP, PKN3, CCDC86, SEC13, PPP1CA, PHB1, MRPL37, COX5A, ZNF703, CHCHD2, DDX54, ECI1, YDJC, HSD17B10, NOC2L, CDC45, MDH2, NAA10,
SENP3, DCXR, SHMT2, AHCY, TBX1, MRPS34, SLC25A10, MYBL2, RPS8, MRPL12, POP7, UBE2S, UBE2M, SNRPA, SLC43A1, CDC34, RBM42, CHCHD10, VARS1, PA2G4, MRPL11, DHX30, TRAP1, DNPH1, NME1,
PUSL1, RUVBL2, MRPL23, HSPBP1, SDF2L1, HDAC1, WDR5, SF3A2, WDR18, PSENEN, RPL27, RPL18, CCT3, RNF126, TRIP6, SRSF9, PSMD4, TRIM28, E2F1, RCC1, LMAN2, NPM3, CDC25A, HMX1, PRPF19,
H2AX, CYC1, U2AF2, MYBBP1A, RPL4, ENTR1, LONP1, ETFA, CDK2AP2, MTA1, TICRR, PSMD8, HOXD11, MCM7, AK2, EEF2, PPP4C, PYCR1, RPS17, REEP4, POLD1, ZNF787, NOB1, DAZAP1, FOXC1,
EIF3G, MTX1, PHF19, IRAK1, HOXB9, IRS4, DUS1L, RNF40, SNAPC4, NLE1, KLHL17, SNRPD3, ZNF282, HIRA, CCT7, DTYMK, PRDM13, DHX34, PSMA7, PES1, KLF16, TELO2, DDX49, CAPN15, ASNSP1,
SMG5, YBX1, TMEM161A, GRK6, GAL, LMNB2, DNAJB11, INO80E, MDC1, RPS5, EIF3I, RAB35, RPL29, LSM4, EXO1, LRFN1, TYMS, GFER, ZNF768, SMO, POLD2, TUFM, MRPS2, FUCA2, HNRNPL,
TUBG1, BRMS1, NR1H4, UQCRC1, DHX37, IFRD2, LRRC59, RPL23AP42, IPO4, MNX1, HOXD10, TTLL12, PDCD5, NCLN, RITA1, EBNA1BP2, SCFD1, PGP, TRMT2A, SERBP1P6, TMUB1, PRRC2A, CHAF1A, GRWD1, SSRP1,
EBP, RECQL4, ASGR2, NUP210, XPO6, EIF3B, PPP1R35, BOP1, HGD, SLC1A5, RPS15, RAVER1, PRDX4, TROAP, NDUFS8, CDC20, DCAF15, ZDHHC18, PQBP1, PKMYT1, NDUFV1, BCL2L12, HNRNPAB, MSRB1, THOP1,
PSMG1, HASPIN, INCENP, RPUSD3, PRMT1, NOP14, SLC29A2, NUDC, THAP7, ERF, TMEM147, COPE, FARSA, PSPH, MRPL21, NELFB, RRP9, NDUFB10, HNRNPKP4, ERP29P1, CCT5, UPF1, FRAT2, LMNB1, PDCD2,
SRRT, MAGEB2, KDM5C, TIMM17B, ALX1, DIPK1B, SF3B4, SAMD11, NACA, AURKB, MRPL41, PSMB1, SETD1A, ZNF503, WDR77, MTA2, KIF2C, RAC3, NDUFAF3, TCOF1, PRR14, MZT2B, DEF8, NDOR1, UFD1,
EIF6, MYDGF, TM4SF5, SIGMAR1, PSMB2, FASTKD4, PRMT5, FEN1, PSMD3, ARF1, GADD45GIP1, CHERP, YARS1, POLRMT, SLBP, CDCA5, HOXB6, CTU1, CSNK1G2, EIF5A, PDIA3P1, NADK, PES1P1, CBX4, RAB5C
